GO term: sodium:proton antiporter activity
Species: Canis lupus familiaris
Database: Gene Ontology annotations
Description: Enables the transfer of a solute or solutes from one side of a membrane to the other according to the reaction: Na+(out) + H+(in) = Na+(in) + H+(out).
Identifier: GO:0015385
Synonyms: sodium/hydrogen antiporter activity; sodium:hydrogen antiporter activity; sodium:hydrogen exchange activity; sodium:hydrogen exchanger
Parent terms: is a sodium ion transmembrane transporter activity; is a metal cation:proton antiporter activity
Child terms with annotated genes: L-glutamine, sodium:proton antiporter activity (1); L-asparagine, sodium:proton antiporter activity (1); L-histidine, sodium:proton antiporter activity (1)
Aspect: molecular function
Evidence codes: IBA biological aspect of ancestor; IEA electronic annotation

Genes annotated directly (1):
- SLC9B2 (solute carrier family 9 member B2): enables, IEA

Genes annotated directly: enables, IEA; IBA (11):
SLC9C2, SLC9A4, SLC9C1, SLC9A3, SLC9A8, SLC9A1, SLC9A9, SLC9A2, SLC9A6, SLC9A7, SLC9A5

Further genes annotated to more specific terms (1):
SLC38A3
